# TG(22:5(4Z,7Z,10Z,13Z,16Z)/22:2(13Z,16Z)/22:6(4Z,7Z,10Z,13Z,16Z,19Z))

Organism: Homo sapiens
Source: Harmonizome dataset HMDB Metabolites of Enzymes
Set type: metabolite
Association: protein-metabolite associations by manual literature curation
Measurement: association by literature curation

Genes (34):
- APOE (apolipoprotein E)
- PNPLA4 (patatin like domain 4, phospholipase and triacylglycerol lipase)
- LIPA (lipase A, lysosomal acid type)
- LPL (lipoprotein lipase)
- CES1 (carboxylesterase 1)
- APOA1 (apolipoprotein A1)
- APOA5 (apolipoprotein A5)
- MTTP (microsomal triglyceride transfer protein)
- PNLIP (pancreatic lipase)
- MOGAT3 (monoacylglycerol O-acyltransferase 3)
- LIPE (lipase E, hormone sensitive type)
- CPT2 (carnitine palmitoyltransferase 2)
- APOB (apolipoprotein B)
- PNLIPRP1 (pancreatic lipase related protein 1)
- SLC27A1 (solute carrier family 27 member 1)
- LIPF (lipase F, gastric type)
- DGAT1 (diacylglycerol O-acyltransferase 1)
- CPT1A (carnitine palmitoyltransferase 1A)
- CEL (carboxyl ester lipase)
- CETP (cholesteryl ester transfer protein)
- CD36 (CD36 molecule (CD36 blood group))
- CPT1B (carnitine palmitoyltransferase 1B)
- PNPLA3 (patatin like domain 3, 1-acylglycerol-3-phosphate O-acyltransferase)
- LIPG (lipase G, endothelial type)
- P4HB (prolyl 4-hydroxylase subunit beta)
- PNLIPRP2 (pancreatic lipase related protein 2 (gene/pseudogene))
- APOC3 (apolipoprotein C3)
- LIPC (lipase C, hepatic type)
- MOGAT2 (monoacylglycerol O-acyltransferase 2)
- DGAT2 (diacylglycerol O-acyltransferase 2)
- PLB1 (phospholipase B1)
- APOA4 (apolipoprotein A4)
- MOGAT1 (monoacylglycerol O-acyltransferase 1)
- MGLL (monoglyceride lipase)

Link: http://www.hmdb.ca/metabolites/HMDB55075
